# Arc 239

Organism: Homo sapiens
Source: DSigDB
Evidence: PubChem bioassay activity

Targets (2):
- CYP1A2 (cytochrome P450 family 1 subfamily A member 2)
- TDP1 (tyrosyl-DNA phosphodiesterase 1): Potency 14.581 uM; Potency 23.1093 uM; Potency 26.6086 uM
